Organism: Homo sapiens
Source: Harmonizome dataset GO Biological Process Annotations
Set type: biological process
Association: gene-biological process associations from curated gene annotations
Measurement: association by literature curation

Genes (16):
PTGS2, HDAC7, DLL4, PDCD10, NR2E1, MMRN2, CIB1, HDAC5, MAP2K5, ITGB1BP1, KLF4, NOTCH1, SRPX2, VEGFA, FOXC2, HDAC9

Gene set: regulation of cell migration involved in sprouting angiogenesis
Any process that modulates the frequency, rate or extent of cell migration involved in sprouting angiogenesis. Cell migration involved in sprouting angiogenesis is the orderly movement of endothelial cells into the extracellular matrix in order to form new blood vessels contributing to the process of sprouting angiogenesis. (Gene Ontology, GO_0090049)
Link: http://amigo.geneontology.org/amigo/term/GO:0090049
